Organism: Homo sapiens
Source: Enrichr library ARCHS4 IDG Coexp
Set type: genes whose expression correlates most with the named gene across public RNA-seq samples
Resource: http://amp.pharm.mssm.edu/archs4

Genes (299):
AC005752.10, AC016712.1, AC073065.3, AC111200.2, AC156455.2, ACKR2, ACOXL, AGBL4, AHI1, AKAIN1, AL049794.1, ALG14, AMER3, AMPH, ANKS4B, AP006285.1, AP006285.2, AP1M1, AP1S3, AP4S1, APOOL, ARFGEF3, ARID1B, ARX, ATP1A4,
BNIP3P28, BTBD18, C15orf40, C2CD4A, C2CD4B, C2orf81, C2orf92, C4orf36, C5AR2, CA5A, CABP4, CACNA1A, CCNB3P1, CCNJP2, CEACAM22P, CFAP74, CFAP97D1, CFC1, CFC1B, CHGB, CMB9-22P13.1, CMC2, CNKSR3, CNNM1, CPE,
CPNE8, CRYBA2, CRYBB2P1, CTB-134H23.3, CTD-2521M24.4, CTD-2547L16.3, CYB5R5, CYP3A43, CYP4F24P, CYSTM1, DISP2, DOC2A, DOP1B, DRC8, EFCAB11, EGFEM1P, ELAPOR1, ELL2, EML6, ENPP2, ERLN, ERO1B, EYS, F2RL3, FADS6,
FAM153CP, FAM174B, FAM221A, FAP, FAR2P3, FBXO48, FFAR1, FUT2, G6PC2, GC, GCG, GEMIN6, GIPR, GPR119, GRM6, GSTA3, GSTO2, GTF2IRD2, HCAR1, HEPACAM2, HERC2P5, HERC2P8, HMGB1P39, HMGB1P8, HYKK,
HYPK, ISL1, IZUMO2, KB-1980E6.2, KCNA5, KCNG4, KCNK3, KCNMB2, KCTD19, KIF6, KIR3DX1, KLF4P1, KRT222, LGSN, LINC03042, LINS1, LIPC, LOXL4, LRRC36, LRRC57, LRRC74B, LRTOMT, LYPD5, MANSC1, MARVELD2,
MAS1, MBOAT4, MCF2L2, MDS2, MIA2, MOB1B, MOGAT3, MORN3, MPLKIP, MPV17L, MRLN, MRPS17P1, MTMR7, MTND4P30, NAA20, NEUROD1, NICN1, NKAP, NKX2-2, NME6, NMNAT1, NPFFR1, NSRP1, NUGGC, OAZ3,
OLA1P2, ONECUT3, OPA3, OR1AB1P, OR7D2, OR7E125P, P2RX5-TAX1BP3, PABPC1P11, PAPSS2, PAX6, PCDHA9, PCDHB11, PCDHB13, PCDHGA8, PCSK2, PDCD6IPP2, PDE4C, PEMT, PEX26, PGBD4, PIGP, PKD1L2, PLA2G4C, PPP5D1P, PRSS27,
PRXL2C, PSPN, PTPN3, PTPRN, PTPRN2, QPCT, RASGRP3, RFX6, RGPD5, RGS4, RIMS2, RIN2, RNFT2, RP1-217P22.2, RP1-296G17.3, RP11-111M22.2, RP11-115M14.1, RP11-1348G14.1, RP11-153I24.5, RP11-15G8.1, RP11-16E23.4, RP11-229P13.2, RP11-278L15.6, RP11-2I17.1, RP11-307A17.2,
RP11-331G2.6, RP11-385J1.3, RP11-460G11.2, RP11-507M3.1, RP11-566K19.12, RP11-586D19.1, RP11-5A11.1, RP11-617J18.1, RP11-624J6.2, RP11-648O15.1, RP4-669P10.19, RP5-1000K24.2, RPL21P43, RPS6KA5, RSPH3, SACK1F, SAMD5, SAR1B, SBF2, SCG2, SCG5, SCGN, SDR42E1, SHE, SIM2,
SLC25A16, SLC25A45, SLC30A8, SLC35E3, SLC36A2, SLC7A2, SLC9A4, SNTG1, SPACA6, SPC25, SPRYD4, SSR4, SSTR2, STPG1, STRN3, SYNE4, SYNGR4, TBXA2R, TCF23, TCTN2, TLCD2, TM4SF4, TMED4, TMEM138, TMEM145,
TMEM176B, TMEM192, TMEM213, TMEM236, TMEM266, TMEM78, TOM1L1, TPD52, TRIM73, TSLIG3C, TTC39A, TTR, UCN3, USHBP1, VLDLR, WDR97, XKR9, XPNPEP3, YIPF4, YWHAQP5, ZBTB25, ZBTB8A, ZBTB8B, ZKSCAN3, ZNF169,
ZNF225, ZNF283, ZNF320, ZNF382, ZNF383, ZNF506, ZNF554, ZNF556, ZNF562, ZNF568, ZNF57, ZNF662, ZNF665, ZNF674, ZNF70, ZNF713, ZNF716, ZNF726, ZNF788P, ZNF793, ZNF835, ZNF891, ZNF969P, ZNF99

Set: KCNH6 IDG ionchannel ARCHS4 coexpression
